Organism: Homo sapiens
Source: Enrichr library BioPlanet 2019
Set type: genes taking part in a curated pathway
Resource: https://tripod.nih.gov/bioplanet/

Genes (42):
- PIK3CG (phosphatidylinositol-4,5-bisphosphate 3-kinase catalytic subunit gamma)
- EIF2S3 (eukaryotic translation initiation factor 2 subunit gamma)
- EIF2B1 (eukaryotic translation initiation factor 2B subunit alpha)
- ACTA1 (actin alpha 1, skeletal muscle)
- EIF2S1 (eukaryotic translation initiation factor 2 subunit alpha)
- HRAS (HRas proto-oncogene, GTPase)
- EIF2B4 (eukaryotic translation initiation factor 2B subunit delta)
- EIF2B5 (eukaryotic translation initiation factor 2B subunit epsilon)
- GRB2 (growth factor receptor bound protein 2)
- SHC1 (SHC adaptor protein 1)
- PRKCA (protein kinase C alpha)
- EIF2B2 (eukaryotic translation initiation factor 2B subunit beta)
- VEGFA (vascular endothelial growth factor A)
- ELAVL1 (ELAV like RNA binding protein 1)
- VHL (von Hippel-Lindau tumor suppressor)
- PTK2 (protein tyrosine kinase 2)
- HSP90AA1 (heat shock protein 90 alpha family class A member 1)
- NOS3 (nitric oxide synthase 3)
- HIF1A (hypoxia inducible factor 1 subunit alpha)
- PLCG1 (phospholipase C gamma 1)
- BCAR1 (BCAR1 scaffold protein, Cas family member)
- KNG1 (kininogen 1)
- CAMK2B (calcium/calmodulin dependent protein kinase II beta)
- PDPK1 (3-phosphoinositide dependent protein kinase 1)
- ARNT (aryl hydrocarbon receptor nuclear translocator)
- PXN (paxillin)
- PIK3R1 (phosphoinositide-3-kinase regulatory subunit 1)
- SOS1 (SOS Ras/Rac guanine nucleotide exchange factor 1)
- AKT1 (AKT serine/threonine kinase 1)
- BDKRB2 (bradykinin receptor B2)
- PRKCB (protein kinase C beta)
- FLT1 (fms related receptor tyrosine kinase 1)
- EIF1AX (eukaryotic translation initiation factor 1A X-linked)
- FLT4 (fms related receptor tyrosine kinase 4)
- PIK3CA (phosphatidylinositol-4,5-bisphosphate 3-kinase catalytic subunit alpha)
- EIF2B3 (eukaryotic translation initiation factor 2B subunit gamma)
- EIF1 (eukaryotic translation initiation factor 1)
- CAV1 (caveolin 1)
- SRC (SRC proto-oncogene, non-receptor tyrosine kinase)
- KDR (kinase insert domain receptor)
- CSK (C-terminal Src kinase)
- EIF2S2 (eukaryotic translation initiation factor 2 subunit beta)

Set: VEGF, hypoxia, and angiogenesis
